Organism: Homo sapiens
Source: Gene Ontology annotations
Aspect: biological process
Evidence codes: IDA direct assay; IMP mutant phenotype

Genes annotated directly (2):
- BIN1 (bridging integrator 1): involved in, IDA PMID:18658220; IMP PMID:19004523
- SNX9 (sorting nexin 9): involved in, IDA PMID:17948057

GO term: lipid tube assembly
The aggregation, arrangement and bonding together of a set of macromolecules to form a macromolecular complex that contains a tube of lipid surrounded by a protein coat involved in membrane shaping of vesicle membranes as they fuse or undergo fission.
Identifier: GO:0060988
Synonyms: lipid tubulation
Parent terms: is a protein-lipid complex assembly
